Organism: Homo sapiens
Source: miEAA, miRTarBase mature

microRNAs (115):
hsa-miR-4768-3p, hsa-miR-4303, hsa-miR-520d-5p, hsa-miR-1199-5p, hsa-miR-515-5p, hsa-miR-6780a-3p, hsa-miR-526b-3p, hsa-miR-3685, hsa-miR-301a-3p, hsa-miR-106a-5p, hsa-miR-3692-3p, hsa-miR-3925-3p, hsa-miR-20b-5p, hsa-miR-655-3p, hsa-miR-20a-5p, hsa-miR-19a-3p, hsa-miR-6751-3p, hsa-miR-208b-3p, hsa-miR-130b-3p, hsa-miR-24-3p, hsa-miR-548g-5p, hsa-miR-889-5p, hsa-miR-363-5p, hsa-miR-4483, hsa-miR-301b-3p,
hsa-miR-4701-3p, hsa-miR-4433a-3p, hsa-let-7a-2-3p, hsa-miR-1238-3p, hsa-miR-454-3p, hsa-miR-502-5p, hsa-miR-340-5p, hsa-miR-627-3p, hsa-miR-181c-5p, hsa-miR-548aw, hsa-miR-3200-5p, hsa-miR-4468, hsa-miR-6745, hsa-miR-6888-5p, hsa-miR-130a-3p, hsa-miR-4698, hsa-miR-6080, hsa-miR-6736-5p, hsa-miR-548t-5p, hsa-miR-135b-5p, hsa-miR-374c-5p, hsa-miR-93-5p, hsa-miR-548n, hsa-miR-524-5p, hsa-miR-6756-5p,
hsa-miR-5197-5p, hsa-miR-106b-5p, hsa-miR-181d-5p, hsa-miR-4703-3p, hsa-miR-135a-5p, hsa-miR-519c-3p, hsa-miR-3119, hsa-miR-766-3p, hsa-miR-3674, hsa-miR-493-5p, hsa-miR-519b-3p, hsa-let-7c-3p, hsa-miR-17-5p, hsa-miR-664b-3p, hsa-miR-337-3p, hsa-miR-383-3p, hsa-let-7g-3p, hsa-miR-548f-5p, hsa-miR-675-3p, hsa-miR-4509, hsa-miR-4295, hsa-miR-7111-3p, hsa-miR-6845-3p, hsa-miR-7977, hsa-miR-202-5p,
hsa-miR-548x-5p, hsa-miR-4671-3p, hsa-miR-183-3p, hsa-miR-6502-3p, hsa-miR-1293, hsa-miR-548az-5p, hsa-miR-499a-5p, hsa-miR-519a-3p, hsa-miR-4744, hsa-miR-6881-3p, hsa-miR-6766-5p, hsa-miR-519d-3p, hsa-miR-181a-5p, hsa-miR-3178, hsa-miR-4262, hsa-miR-3149, hsa-miR-643, hsa-miR-384, hsa-miR-4799-5p, hsa-miR-4506, hsa-miR-3666, hsa-miR-548aj-5p, hsa-miR-6741-5p, hsa-miR-19b-3p, hsa-miR-1225-5p,
hsa-miR-519e-5p, hsa-miR-548ao-3p, hsa-miR-2054, hsa-miR-629-3p, hsa-miR-1262, hsa-miR-1468-3p, hsa-miR-297, hsa-miR-181b-5p, hsa-miR-579-3p, hsa-miR-4767, hsa-miR-4724-3p, hsa-miR-4284, hsa-miR-208a-3p, hsa-miR-3667-5p, hsa-miR-670-3p

microRNA set: ZNF107
